Disease: hypogonadotropic hypogonadism 15 with or without anosmia
Species: Rattus norvegicus
Database: Alliance of Genome Resources disease annotations
Description: A hypogonadotropic hypogonadism that has material basis in mutation in the HS6ST1 gene on chromosome 2q14, sometimes in association with mutations in other genes.
Identifier: DOID:0090075
Synonyms: HH15
Parent terms: is a autosomal dominant disease; is a hypogonadotropic hypogonadism; is a Olfaction Disorders
Evidence codes: IEA electronic annotation

Associated genes (1):
- Hs6st1 (heparan sulfate 6-O-sulfotransferase 1): implicated via orthology, IEA based on HS6ST1 (Hsa)
